Organism: Homo sapiens
Source: Enrichr library Rare Diseases AutoRIF ARCHS4 Predictions
Set type: genes associated with a disease
Resource: https://amp.pharm.mssm.edu/geneshot/

Genes (200):
ABR, ACAP3, ACIN1, ADD1, AGAP3, AGPAT3, AKT1, ANAPC2, ANKRD52, AP1B1, AP3D1, ARF3, ARHGAP35, ARHGEF10L, ARHGEF11, ARHGEF2, ARL8A, ATN1, ATP2A2, ATRN, ATXN2L, ATXN7L3, BAG6, BLTP2, BTBD2,
CALM3, CAMKK2, CAMTA2, CARM1, CCAR2, CDC42BPB, CENPB, CHERP, CHMP4B, CIC, CLASRP, CLCN7, CLIP2, CLPTM1, CLUH, CMTR1, CNOT3, CTIF, DCAF15, DCTN1, DENND5A, DGKZ, DHX38, DLST, DNAJB2,
DNAJC5, DNM2, DOT1L, DVL3, DYNC1H1, EIF4G1, ERF, FAM168A, FAM168B, FBRS, FBXL19, FLII, GAA, GAK, GAS7, GBF1, GIT1, GLYR1, GNB1, GRINA, GSK3A, HDLBP, HIRA, HNRNPUL1, HNRNPUL2,
HTT, HUWE1, IGF2R, ILRUN, INF2, INPPL1, INTS1, IQSEC1, ISY1-RAB43, ITPK1, KCTD2, KDM5C, KHSRP, KIF1C, KLC2, LAMP1, LRP1, LSS, MADD, MAP4, MAP7D1, MAPK8IP3, MAPKAPK2, MEGF8, MFN2,
MGAT1, MGRN1, MINK1, MLLT1, MOGS, MPRIP, MTSS2, MYO18A, MYO9B, NACC1, NACC2, NCOR2, NCS1, NDST1, NELFB, NEURL4, NFE2L1, NOP9, NUCB1, OGDH, OGFR, PACSIN2, PBX2, PHRF1, PI4KA,
PIP5K1C, PKD1, PLEKHM2, PNPLA6, POLR2A, PPP1R12C, PPP1R9B, PPP3R1, PPP6R1, PPP6R2, PRKACA, PRPF8, PRR12, PRRC2A, PRRC2B, PTPA, PTPN23, RAB35, RALGDS, RAPGEF1, REXO1, RP11-958N24.1, RPTOR, SBF1, SBNO2,
SCAF1, SDF4, SEC16A, SEPTIN9, SH3BP5L, SIN3B, SIRPA, SKI, SMG5, SNRNP70, SPTAN1, SRCAP, SREBF2, SRRM2, STRN4, SUPT6H, SYMPK, TAOK2, TBC1D9B, TFE3, TLN1, TMEM127, TMEM259, TMEM63B, TNIP1,
TNPO2, TOLLIP, TOM1L2, TPCN1, TRAPPC10, U2AF2, UBR4, UBTF, UPF1, USF2, USP19, WBP2, WDR81, WDTC1, WNK1, XAB2, YWHAG, ZC3H7B, ZDHHC5, ZER1, ZMIZ2, ZNF592, ZNF710, ZNF865, ZSWIM8

Set: Pitt syndrome
